visual system (part 1 of 4)
Xenopus laevis, Alliance of Genome Resources curated wild-type expression

The sensory system used for sight.

Identifier: XAO:0003198
Parent terms: is a sensory system

Genes expressed here (1384):
- sall1.L: (NF stage 26, RNA in situ) PMID:27820600; (NF stage 33 and 34, RNA in situ) PMID:15893974
- ihh.S: (NF stage 41, RNA in situ) PMID:12620982; (NF stage 28, RNA in situ) PMID:7671800; 2 more
- clcnkb.L: (NF stage 39, RNA in situ) PMID:37794075; (NF stage 35 and 36, RNA in situ) PMID:16574097
- marcksl1.L: (NF stage 33 and 34, RNA in situ) PMID:11732841; (NF stage 27, RNA in situ) PMID:11732841; 1 more
- rpl32.L: (NF stage 22, RNA in situ) PMID:16281171; (NF stage 15, RNA in situ) PMID:16281171
- chd6.L: (NF stage 28 to 35/36, RNA in situ) PMID:14729263; (NF stage 32, RNA in situ) PMID:14729263
- erbb2.S: (NF stage 22 to 44, RNA in situ) PMID:16258939; (NF stage 33 and 34, RNA in situ) PMID:16258939; 2 more
- robo2.S: (NF stage 33 and 34, RNA in situ) PMID:19961927
- dgat2.L: (NF stage 29 and 30, RNA in situ) PMID:20503379
- six4.L: (NF stage 26, RNA in situ) PMID:11231090; (NF stage 39, RNA in situ) PMID:11231090; 1 more
- ccnd1.L: (NF stage 40, RNA in situ) PMID:12877990; (NF stage 33 and 34, RNA in situ) PMID:12711547; 13 more
- dhcr7.L (7-dehydrocholesterol reductase L homeolog): (NF stage 37 and 38, RNA in situ) PMID:16752377; (NF stage 32, RNA in situ) PMID:16752377; 1 more
- cdkn2d.L: (NF stage 32, RNA in situ) PMID:25309971; (NF stage 22, RNA in situ) PMID:25309971
- gli3.L: (NF stage 28 to 41, RNA in situ) PMID:12620982; (NF stage 41, RNA in situ) PMID:12620982; 3 more
- gdf10.L: (NF stage 35 and 36, RNA in situ) PMID:12885561
- plk4.L: (NF stage 1 to 35/36, RNA in situ) PMID:26150138
- pmel.S: (NF stage 33 and 34 to 41, RNA in situ) PMID:20060393; (NF stage 33 and 34, RNA in situ) PMID:20060393
- nrarp.S: (NF stage 29 and 30, RNA in situ) PMID:11744373; (NF stage 29 and 30, RNA in situ) PMID:9831640; 2 more
- aurka.L: (NF stage 35 and 36 to 37/38, RNA in situ) PMID:24155242; (NF stage 23 to 25, RNA in situ) PMID:24155242; 1 more
- rpf2.S: (NF stage 28 to 29/30, RNA in situ) PMID:15254896; (NF stage 47 to 51, RNA in situ) PMID:15254896; 2 more
- ctnnb1.L: (NF stage 33 and 34, RNA in situ) PMID:1397690; (NF stage 26 to 32, RNA in situ) PMID:28634230
- tcf7.S: (NF stage 32, RNA in situ) PMID:12711535; (NF stage 32, RNA in situ) PMID:21896182; 1 more
- cry2.S: (NF stage 35 and 36, RNA in situ) PMID:25238599
- ric8a.S: (NF stage 22, RNA in situ) PMID:21726669; (NF stage 28 to 32, RNA in situ) PMID:21726669; 1 more
- wnt4.L: (NF stage 28, RNA in situ) PMID:19793883
- cnbp.L: (NF stage 27, RNA in situ) PMID:9489766
- cbfa2t2.L: (NF stage 41 to 42, RNA in situ) PMID:16112102
- htr2c.S: (NF stage 45, RNA in situ) PMID:12877990
- dkk1.S (dickkopf WNT signaling pathway inhibitor 1 S homeolog): (NF stage 21, RNA in situ) PMID:17266950; (NF stage 15 to 20, RNA in situ) PMID:19660447; 2 more
- spry1.L: (NF stage 32, RNA in situ) PMID:21062861
- banf2.L: (NF stage 20, RNA in situ) PMID:19167377; (NF stage 13, RNA in situ) PMID:19167377; 1 more
- oxsr1.S: (NF stage 33 and 34 to 35/36, RNA in situ) PMID:22791896
- hmgb3.S: (NF stage 32, RNA in situ) PMID:20801111; (NF stage 33 and 34, RNA in situ) PMID:20801111; 2 more
- atoh7.L: (unspecified stage, RNA in situ) PMID:17434474; (NF stage 28, RNA in situ) PMID:15120626; 2 more
- nedd4.L: (NF stage 20, RNA in situ) PMID:28104388; (NF stage 28, RNA in situ) PMID:28104388; 3 more
- kcnj5.L: (NF stage 28 to 29/30, RNA in situ) PMID:12454924
- foxd1.L: (NF stage 21 to 22, RNA in situ) PMID:11804794; (NF stage 11 to 35/36, RNA in situ) PMID:15656969
- rps13.L: (NF stage 32, RNA in situ) PMID:21084603
- dtx1.L: (NF stage 32, RNA in situ) PMID:14516693; (NF stage 26, RNA in situ) PMID:14516693
- lrp1.S: (NF stage 62, RNA in situ) PMID:26240339
- fzd7.L: (NF stage 25, RNA in situ) PMID:22028899; (NF stage 25, RNA in situ) PMID:10446283; 9 more
- srcap.L: (NF stage 29 and 30, RNA in situ) PMID:14729263; (NF stage 28 to 35/36, RNA in situ) PMID:14729263
- bcar1.L: (NF stage 23, RNA in situ) PMID:26631802; (NF stage 33 and 34, RNA in situ) PMID:26631802
- cdk2.L (cyclin-dependent kinase 2 L homeolog): (NF stage 22, RNA in situ) PMID:12711547; (NF stage 17, RNA in situ) PMID:12711547; 5 more
- usf2.S: (NF stage 25, RNA in situ) PMID:18585979; (NF stage 33 and 34, RNA in situ) PMID:18585979
- vgll4.L: (NF stage 28 to 29/30, RNA in situ) PMID:25354458
- rhoa.L: (NF stage 23, RNA in situ) PMID:10556059
- fbxo11.L (F-box protein 11 L homeolog): (NF stage 26, RNA in situ) PMID:26327321
- ets1.S: (NF stage 29 and 30, RNA in situ) PMID:9303349
- fermt1.S: (NF stage 35 and 36, RNA in situ) PMID:21761481
- tle1.S: (NF stage 32, RNA in situ) PMID:21089078; (NF stage 28, RNA in situ) PMID:20356955; 1 more
- ino80.L: (NF stage 32, RNA in situ) PMID:14729263; (NF stage 28 to 35/36, RNA in situ) PMID:14729263
- calm2.L: (NF stage 1 to 66, RNA in situ) PMID:6325880
- fosb.L: (NF stage 24, RNA in situ) PMID:27576864
- phip.L: (NF stage 28 to 32, RNA in situ) PMID:37891482
- msi1.L: (NF stage 26 to 32, RNA in situ) PMID:28634230
- ptbp1.S: (NF stage 24, RNA in situ) PMID:23124965; (NF stage 33 and 34, RNA in situ) PMID:23124965
- isl1.S: (NF stage 29 and 30, RNA in situ) PMID:17900553; (NF stage 46, RNA in situ) PMID:22159581; 6 more
- daam1.S: (NF stage 25 to 35/36, RNA in situ) PMID:15533824
- cacna1b.S: (NF stage 33 and 34 to 35/36, RNA in situ) PMID:19795515; (NF stage 35 and 36 to 37/38, RNA in situ) PMID:19795515; 1 more
- sfxn3.L: (NF stage 22 to 44, RNA in situ) PMID:20737508
- dpysl3.L: (NF stage 28, RNA in situ) PMID:17554687; (NF stage 19, RNA in situ) PMID:17554687; 3 more
- lyl1.L: (NF stage 26, RNA in situ) PMID:23637333
- mt-cyb: (NF stage 29 and 30, RNA in situ) PMID:19347954
- pkdcc.S: (NF stage 26, RNA in situ) PMID:27209239; (NF stage 26, RNA in situ) PMID:26270962; 4 more
- rax.S: (NF stage 24, RNA in situ) PMID:9076688; (NF stage 24, RNA in situ) PMID:25758225; 81 more
- vdac1.S: (NF stage 10 to 44, RNA in situ) PMID:15465491
- zic3.S: (NF stage 35 and 36, RNA in situ) PMID:9342348
- neil3.L: (NF stage 26, RNA in situ) PMID:30311321; (NF stage 20 to 24, RNA in situ) PMID:30311321; 2 more
- ctbp1.L (C-terminal binding protein 1 L homeolog): (NF stage 31, RNA in situ) PMID:17442301; (NF stage 25, RNA in situ) PMID:17442301
- XB5768883.L: (NF stage 41, RNA in situ) PMID:30311321; (NF stage 29 and 30, RNA in situ) PMID:30311321; 1 more
- prc1.S: (NF stage 27, RNA in situ) PMID:18207743
- rpe65.L: (NF stage 65 to 66, RNA in situ) PMID:17184765
- zfp36l2.S: (NF stage 35 and 36, RNA in situ) PMID:23342169
- mycn.S: (NF stage 11 to 42, RNA in situ) PMID:21465669; (NF stage 41, RNA in situ) PMID:24449845
- slit1.L: (NF stage 32, RNA in situ) PMID:30993182
- lmo3.L: (NF stage 18, RNA in situ) PMID:10603358
- baz1b.L: (NF stage 24 to 25, RNA in situ) PMID:16448863; (NF stage 29 and 30, RNA in situ) PMID:16448863; 2 more
- hes5.4.L: (NF stage 28, RNA in situ) PMID:27576864; (NF stage 28 to 29/30, RNA in situ) PMID:27576864; 1 more
- dot1l.L: (NF stage 26 to 32, RNA in situ) PMID:28634230
- ccne1.S (cyclin E1 S homeolog): (NF stage 18, RNA in situ) PMID:12711547; (NF stage 15, RNA in situ) PMID:12711547; 3 more
- nme2.L: (NF stage 28 to 35/36, RNA in situ) PMID:9496785; (NF stage 33 and 34, RNA in situ) PMID:19123928; 1 more
- crx.S: (NF stage 37 and 38, RNA in situ) PMID:12620982; (NF stage 42, RNA in situ) PMID:18956342; 3 more
- ssbp2.L: (NF stage 23, RNA in situ) PMID:37794075; (NF stage 15, RNA in situ) PMID:37794075; 5 more
- pygo2.S: (NF stage 29 and 30, RNA in situ) PMID:12941625; (NF stage 20, RNA in situ) PMID:12941625; 1 more
- c2h2orf49.L: (NF stage 26, RNA in situ) PMID:16680723; (NF stage 22, RNA in situ) PMID:16680723; 1 more
- mapk6.L: (NF stage 25 to 33/34, RNA in situ) PMID:29674317; (NF stage 33 and 34, RNA in situ) PMID:29674317; 1 more
- rest.L: (NF stage 20, RNA in situ) PMID:16525062
- ephb4.L (EPH receptor B4 L homeolog): (NF stage 40, RNA in situ) PMID:12165469
- bmp15.L: (NF stage 28, RNA in situ) PMID:19553676
- obscn.L: (NF stage 27, RNA in situ) PMID:22826267
- tbc1d32.L: (NF stage 25, RNA in situ) PMID:37768732; (NF stage 27 to 28, RNA in situ) PMID:37768732; 5 more
- gnb1.S: (NF stage 28, RNA in situ) PMID:8951792
- snca.L (synuclein alpha L homeolog): (NF stage 37 and 38, RNA in situ) PMID:21761485; (NF stage 35 and 36, RNA in situ) PMID:21761485; 1 more
- gap43.L: (NF stage 33 and 34, RNA in situ) PMID:8593582
- rab11fip4.L: (NF stage 33 and 34, RNA in situ) PMID:24801179; (NF stage 27, RNA in situ) PMID:24801179; 2 more
- hoxa11.S (homeobox A11 S homeolog): (NF stage 32, RNA in situ) PMID:11472855; (NF stage 20, RNA in situ) PMID:11472855
- hebp2.L: (NF stage 29 and 30, RNA in situ) PMID:16172975
- rusc1.L: (NF stage 35 and 36, RNA in situ) PMID:27633991; (NF stage 33 and 34, RNA in situ) PMID:27633991; 1 more
- serpine2.S: (NF stage 26, RNA in situ) PMID:38634469
- cops2.L: (NF stage 29 and 30, RNA in situ) PMID:18472403
- top2a.L: (NF stage 26 to 32, RNA in situ) PMID:28634230
- mcc.L (mutated in colorectal cancers L homeolog): (NF stage 35 and 36, RNA in situ) PMID:25183869; (NF stage 25, RNA in situ) PMID:25183869
- per2.L: (NF stage 27 to 28, RNA in situ) PMID:18716681; (NF stage 35 and 36, RNA in situ) PMID:18716681; 1 more
- hes1.L: (NF stage 41, RNA in situ) PMID:24449845; (NF stage 20, RNA in situ) PMID:25997789; 3 more
- klf7.L: (NF stage 37 and 38, RNA in situ) PMID:26198170
- c9.L: (NF stage 27, RNA in situ) PMID:18956346
- zbtb14.L (zinc finger and BTB domain containing 14 L homeolog): (NF stage 19 to 20, RNA in situ) PMID:29664133
- nbl1.L: (NF stage 37 and 38, RNA in situ) PMID:11520677; (NF stage 29 and 30 to 37/38, RNA in situ) PMID:11520677
- lyn.L: (NF stage 28, RNA in situ) PMID:19123139; (NF stage 28 to 31, RNA in situ) PMID:19123139
- dnah9.S: (NF stage 33 and 34, RNA in situ) PMID:19450574
- aldoc.L: (NF stage 35 and 36, RNA in situ) PMID:11287212; (NF stage 32, RNA in situ) PMID:22196400
- tmeff1.S: (NF stage 26, RNA in situ) PMID:12618130
- hoxb7.S: (NF stage 31 to 32, RNA in situ) PMID:7813770; (NF stage 25, RNA in situ) PMID:7813770
- ctcf.L: (NF stage 26, RNA in situ) PMID:11900981; (NF stage 37 and 38, RNA in situ) PMID:11900981
- cby1.S: (NF stage 28 to 29/30, RNA in situ) PMID:25220153; (NF stage 28, RNA in situ) PMID:25220153
- foxc1.S: (NF stage 32, RNA in situ) PMID:24478172
- frg1.L: (NF stage 26, RNA in situ) PMID:19097195; (NF stage 32, RNA in situ) PMID:19097195
- trpc2.L: (NF stage 31, RNA in situ) PMID:15769946; (NF stage 28, RNA in situ) PMID:18721802
- myod1.S: (NF stage 37 and 38, RNA in situ) PMID:21074636; (NF stage 31, RNA in situ) PMID:11784034
- ube2d4.L (ubiquitin conjugating enzyme E2 D4 L homeolog): (NF stage 28, RNA in situ) PMID:18021256; (NF stage 35 and 36, RNA in situ) PMID:18021256
- idh2.L: (NF stage 29 and 30, RNA in situ) PMID:17651506
- galnt16.L: (NF stage 27, RNA in situ) PMID:18417620
- epha4.L: (NF stage 20, RNA in situ) PMID:27993984; (NF stage 29 and 30 to 35/36, RNA in situ) PMID:27993984; 1 more
- lrrc8a.L: (NF stage 33 and 34, RNA in situ) PMID:21282601
- myh9.L: (NF stage 28, RNA in situ) PMID:15977180
- foxd2.S: (NF stage 21, RNA in situ) PMID:11804794
- dnmbp.L: (NF stage 26 to 37/38, RNA in situ) PMID:30863317
- dse.S: (NF stage 27, RNA in situ) PMID:29370293
- nupr1.L: (NF stage 29 and 30, RNA in situ) PMID:11737149
- foxn3.S (forkhead box N3 S homeolog): (NF stage 26, RNA in situ) PMID:16525939; (NF stage 37 and 38, RNA in situ) PMID:16525939; 1 more
- ephx2.L: (NF stage 29 and 30, RNA in situ) PMID:24681163
- yes1.L (YES proto-oncogene 1, Src family tyrosine kinase L homeolog): (NF stage 28 to 31, RNA in situ) PMID:19123139; (NF stage 31, RNA in situ) PMID:19123139; 1 more
- ipo5.S (importin 5 S homeolog): (NF stage 23, RNA in situ) PMID:10906471; (late tailbud stage, RNA in situ) PMID:10906471; 2 more
- fam50a.S: (NF stage 25, RNA in situ) PMID:30311321; (NF stage 28 to 32, RNA in situ) PMID:30311321; 2 more
- tuba4a.L: (NF stage 47 to 48, RNA in situ) PMID:29218708; (NF stage 35 and 36, RNA in situ) PMID:37768732; 2 more
- smad4.L: (NF stage 31, RNA in situ) PMID:10207044; (NF stage 26 to 32, RNA in situ) PMID:28634230
- tcp1.L: (NF stage 13, RNA in situ) PMID:26009237
- fzd2.S: (NF stage 31, RNA in situ) PMID:10495293; (NF stage 25, RNA in situ) PMID:10495293; 1 more
- nes.S: (NF stage 50, RNA in situ) PMID:26996101
- wbp11.S: (NF stage 22, RNA in situ) PMID:25209246; (NF stage 29 and 30, RNA in situ) PMID:25209246
- jag1.L: (NF stage 32 to 35/36, RNA in situ) PMID:12454931; (NF stage 33 and 34, RNA in situ) PMID:12454931; 2 more
- pcdh8l.S: (NF stage 28, RNA in situ) PMID:21663658
- cdh2.S: (NF stage 26 to 32, RNA in situ) PMID:28634230
- gata3.S: (NF stage 33 and 34, RNA in situ) PMID:10769228
- ctnnd1.L: (NF stage 29 and 30, RNA in situ) PMID:15292404; (NF stage 45 to 66, RNA in situ) PMID:19843587; 2 more
- tprkb.L: (NF stage 28, RNA in situ) PMID:34619372; (NF stage 20 to 23, RNA in situ) PMID:34619372; 3 more
- hmgb2.S: (NF stage 28, RNA in situ) PMID:18687117
- sdc2.L: (NF stage 33 and 34, RNA in situ) PMID:8951790; (NF stage 28, RNA in situ) PMID:8951790
- csk.S: (NF stage 26, RNA in situ) PMID:7655077; (NF stage 28 to 31, RNA in situ) PMID:19123139; 1 more
- fbxo7.L: (NF stage 20, RNA in situ) PMID:26327321; (NF stage 29 and 30, RNA in situ) PMID:26327321; 1 more
- zbtb33.S: (NF stage 22, RNA in situ) PMID:19158185; (NF stage 37 and 38, RNA in situ) PMID:19158185
- sox9.S: (NF stage 23, RNA in situ) PMID:11807034; (NF stage 32, RNA in situ) PMID:22354841; 18 more
- insr.L: (NF stage 37 and 38, RNA in situ) PMID:10446274
- nr2f5.S: (NF stage 18, RNA in situ) PMID:8652410; (NF stage 31, RNA in situ) PMID:8652410
- nrxn3.L: (NF stage 24, RNA in situ) PMID:16323076; (NF stage 32, RNA in situ) PMID:16323076
- vamp2.S: (NF stage 35 and 36, RNA in situ) PMID:10964470
- h2ax.S: (NF stage 24, RNA in situ) PMID:20639511; (NF stage 7 to 33/34, RNA in situ) PMID:20639511; 1 more
- mdk.L: (NF stage 28, RNA in situ) PMID:7677748
- csnk2b.S (casein kinase 2 beta S homeolog): (NF stage 20 to 28, RNA in situ) PMID:21089078
- arhgap21.L: (NF stage 28 to 29/30, RNA in situ) PMID:12711552; (NF stage 23, RNA in situ) PMID:12711552; 2 more
- rfx1.L: (NF stage 26, RNA in situ) PMID:22227339; (NF stage 24, RNA in situ) PMID:22227339
- drg2.S: (NF stage 22, RNA in situ) PMID:14644502; (NF stage 27, RNA in situ) PMID:14644502; 1 more
- abcf2.L: (NF stage 26 to 28, RNA in situ) PMID:15223337; (NF stage 24 to 25, RNA in situ) PMID:30311321; 5 more
- gad1.L: (NF stage 40, RNA in situ) PMID:28863786; (NF stage 39, RNA in situ) PMID:28863786
- arl8b.L (ARF like GTPase 8B L homeolog): (NF stage 29 and 30, RNA in situ) PMID:20503379
- tia1.L: (NF stage 24 to 27, RNA in situ) PMID:16527256; (NF stage 27, RNA in situ) PMID:16527256
- sfrp5.L: (NF stage 23 to 24, RNA in situ) PMID:19224982
- birc5.S: (NF stage 26 to 32, RNA in situ) PMID:28634230
- nr2e3.S: (NF stage 33 and 34, RNA in situ) PMID:17486544; (NF stage 45, RNA in situ) PMID:17486544; 4 more
- kansl2.S: (NF stage 29 and 30, RNA in situ) PMID:15893974
- sall1.S: (NF stage 37 and 38, RNA in situ) PMID:10535314
- cdc25b.L: (NF stage 26, RNA in situ) PMID:21948711; (NF stage 20, RNA in situ) PMID:21948711
- itga6.L (integrin subunit alpha 6 L homeolog): (NF stage 32, RNA in situ) PMID:8756298; (NF stage 24, RNA in situ) PMID:8756298
- s1pr5.L: (NF stage 27, RNA in situ) PMID:20712001; (NF stage 37 and 38, RNA in situ) PMID:20712001; 2 more
- hdac2.S: (NF stage 26 to 32, RNA in situ) PMID:28634230
- nkx2-4.L: (NF stage 29 and 30, RNA in situ) PMID:16059909; (NF stage 29 and 30, RNA in situ) PMID:12403713
- gask1b.S: (NF stage 25, RNA in situ) PMID:18956345; (NF stage 33 and 34, RNA in situ) PMID:18956345
- ptbp2.L (polypyrimidine tract binding protein 2 L homeolog): (NF stage 33 and 34, RNA in situ) PMID:23124965; (NF stage 24, RNA in situ) PMID:23124965
- gdf6.L: (NF stage 37 and 38, RNA in situ) PMID:32737436
- pes1.S: (NF stage 29 and 30, RNA in situ) PMID:20503379
- cap1.L: (NF stage 26 to 29/30, RNA in situ) PMID:11960715; (NF stage 29 and 30, RNA in situ) PMID:19598124; 1 more
- nhlh1.L: (NF stage 35 and 36, RNA in situ) PMID:10603358; (NF stage 25, RNA in situ) PMID:10603358
- emx1.S: (NF stage 35 and 36, RNA in situ) PMID:25793641
- rbm42.L: (NF stage 24 to 33/34, RNA in situ) PMID:25403746
- camk4.L: (NF stage 33 and 34, RNA in situ) PMID:11076966
- hand2.L: (NF stage 33 and 34, RNA in situ) PMID:10906469
- celf3.L: (NF stage 35 and 36, RNA in situ) PMID:19757395; (NF stage 29 and 30, RNA in situ) PMID:19757395
- foxf1.L: (NF stage 31, RNA in situ) PMID:10525191; (NF stage 27, RNA in situ) PMID:10525191; 3 more
- pjvk.L: (NF stage 28, RNA in situ) PMID:15254896; (NF stage 24, RNA in situ) PMID:15254896; 1 more
- gins2.L: (NF stage 33 and 34, RNA in situ) PMID:18509549; (NF stage 31 to 37/38, RNA in situ) PMID:15533822
- ppm1d.L: (NF stage 26 to 32, RNA in situ) PMID:28634230
- dag1.L: (NF stage 28, RNA in situ) PMID:16406325; (NF stage 26, RNA in situ) PMID:14516660; 5 more
- tcf3.L: (NF stage 33 and 34 to 35/36, RNA in situ) PMID:25156440; (NF stage 31, RNA in situ) PMID:9739131; 5 more
- mybl2.S: (NF stage 22, RNA in situ) PMID:10187816; (NF stage 24, RNA in situ) PMID:10187816; 2 more
- gabra2.L: (NF stage 35 and 36, RNA in situ) PMID:21384470; (NF stage 33 and 34 to 35/36, RNA in situ) PMID:21384470; 1 more
- krt12.4.L: (NF stage 26 to 32, RNA in situ) PMID:28634230
- nuak1.L: (NF stage 23, RNA in situ) PMID:16790480; (NF stage 13 to 21, RNA in situ) PMID:16790480; 1 more
- zyx.L: (NF stage 26, RNA in situ) PMID:18297730
- mitf.S: (NF stage 29 and 30, RNA in situ) PMID:15108314; (NF stage 27, RNA in situ) PMID:15108314; 2 more
- wee2.L: (NF stage 17, RNA in situ) PMID:12217326; (NF stage 25, RNA in situ) PMID:12217326
- slc7a8.L: (NF stage 35 and 36, RNA in situ) PMID:18492243
- ephb3.L: (NF stage 40, RNA in situ) PMID:12165469; (NF stage 33 and 34, RNA in situ) PMID:10603345
- rps3.L: (NF stage 35 and 36, RNA in situ) PMID:9375795; (NF stage 20, RNA in situ) PMID:9375795; 4 more
- e4f1.L: (NF stage 27 to 28, RNA in situ) PMID:18418350; (NF stage 28, RNA in situ) PMID:18418350
- opn4b.L: (NF stage 66, RNA in situ) PMID:9419377; (NF stage 56 to 57, RNA in situ) PMID:9419377
- arhgef12.L: (NF stage 32, RNA in situ) PMID:22196400
- gpat3.L: (NF stage 23, RNA in situ) PMID:22564474; (NF stage 19, RNA in situ) PMID:22564474; 4 more
- irf6.S: (NF stage 29 and 30, RNA in situ) PMID:19013452
- irx5.L: (NF stage 26, RNA in situ) PMID:19268445; (NF stage 22 to 44, RNA in situ) PMID:18472403
- celf1.S: (NF stage 29 and 30, RNA in situ) PMID:21896182; (NF stage 37 and 38, RNA in situ) PMID:21896182
- sufu.L: (NF stage 26, RNA in situ) PMID:21839734; (NF stage 23, RNA in situ) PMID:21839734; 1 more
- slc3a2.L: (NF stage 25, RNA in situ) PMID:30625369
- foxa1.L: (NF stage 35 and 36, RNA in situ) PMID:8735935; (NF stage 44, RNA in situ) PMID:8735935
- kcnj2.L: (NF stage 27, RNA in situ) PMID:26864374
- dll3.L: (NF stage 25, RNA in situ) PMID:16397897; (NF stage 35 and 36, RNA in situ) PMID:16397897; 9 more
- emx2.L: (NF stage 21, RNA in situ) PMID:16397897; (NF stage 35 and 36, RNA in situ) PMID:12900447
- adam10.L: (NF stage 28, RNA in situ) PMID:9244301
- slc1a1.L: (NF stage 35 and 36, RNA in situ) PMID:18492243
- ascl1.L (achaete-scute family bHLH transcription factor 1 L homeolog): (NF stage 40, RNA in situ) PMID:9698439; (NF stage 32, RNA in situ) PMID:16040025; 3 more
- stoml2.L: (NF stage 26 to 32, RNA in situ) PMID:28634230
- hmmr.L: (NF stage 26, RNA in situ) PMID:20044037; (NF stage 23, RNA in situ) PMID:20044037; 3 more
- crabp2.L: (NF stage 33 and 34, RNA in situ) PMID:20969978; (NF stage 29 and 30, RNA in situ) PMID:20969978
- nrbp2.L: (NF stage 25, RNA in situ) PMID:16607642; (NF stage 32, RNA in situ) PMID:16607642; 2 more
- mecp2.S: (NF stage 25, RNA in situ) PMID:14536082; (NF stage 15, RNA in situ) PMID:14536082; 1 more
- foxi3.L: (NF stage 32, RNA in situ) PMID:12204271; (NF stage 13 to 14, RNA in situ) PMID:15223346; 1 more
- msx1.S: (NF stage 33 and 34, RNA in situ) PMID:25446275; (NF stage 35 and 36 to 37/38, RNA in situ) PMID:25446275; 1 more
- npr3.L: (NF stage 32 to 33/34, RNA in situ) PMID:37162198; (NF stage 14 to 26, RNA in situ) PMID:24360908; 3 more
- mxd3.L: (NF stage 23, RNA in situ) PMID:15973701; (NF stage 20, RNA in situ) PMID:15973701; 1 more
- rara.L: (NF stage 28 to 29/30, RNA in situ) PMID:30560112; (NF stage 29 and 30, RNA in situ) PMID:16839186; 6 more
- epb41l4a.S: (NF stage 3 (4-cell) to 35/36, RNA in situ) PMID:21556855
- smad1.L (SMAD family member 1 L homeolog): (NF stage 15 to 26, RNA in situ) PMID:8756281
- ssbp4.L: (NF stage 32, RNA in situ) PMID:22196400
- fgf4.L: (NF stage 31, RNA in situ) PMID:8619955
- ncoa2.S: (NF stage 35 and 36, RNA in situ) PMID:10704837
- tead1.S: (NF stage 17, RNA in situ) PMID:17939122; (NF stage 23, RNA in situ) PMID:17939122; 3 more
- myos.L: (NF stage 31 to 32, RNA in situ) PMID:32607799
- cxadr.L (CXADR, Ig-like cell adhesion molecule L homeolog): (NF stage 31, RNA in situ) PMID:19334276
- csnk1e.L: (NF stage 66, RNA in situ) PMID:15893604
- ctdsp2.L: (NF stage 32, RNA in situ) PMID:11784023
- cryba1.L: (NF stage 37 and 38, RNA in situ) PMID:27993984; (NF stage 37 and 38, RNA in situ) PMID:21896182; 3 more
- fezf2.L: (NF stage 35 and 36, RNA in situ) PMID:29672592
- c1h12orf43.L: (NF stage 29 and 30, RNA in situ) PMID:25157132; (NF stage 23, RNA in situ) PMID:25157132; 2 more
- prdm16.S: (NF stage 28, RNA in situ) PMID:16574097; (NF stage 35 and 36, RNA in situ) PMID:16574097; 1 more
- hes5.6.L: (NF stage 24 to 28, RNA in situ) PMID:25238599; (NF stage 29 and 30, RNA in situ) PMID:9831640; 5 more
- cdk4.S: (NF stage 22, RNA in situ) PMID:12711547; (NF stage 18, RNA in situ) PMID:12711547; 3 more
- erbb4.L (erb-b2 receptor tyrosine kinase 4 L homeolog): (NF stage 22 to 25, RNA in situ) PMID:16258939; (NF stage 27, RNA in situ) PMID:16258939
- dicer1.S: (NF stage 20, RNA in situ) PMID:20197067; (NF stage 24, RNA in situ) PMID:20197067; 3 more
- klf2.S: (NF stage 33 and 34, RNA in situ) PMID:23637333
- ywhaz.S: (NF stage 25, RNA in situ) PMID:16607644; (NF stage 40, RNA in situ) PMID:21780304; 1 more
- srsf1.L: (NF stage 32, RNA in situ) PMID:27396620
- pias4.L: (NF stage 26, RNA in situ) PMID:15496439; (NF stage 18, RNA in situ) PMID:15496439; 4 more
- atp1b3.L: (NF stage 24 to 39, RNA in situ) PMID:11686233; (NF stage 25 to 35/36, RNA in situ) PMID:10753508
- gadd45g.L (growth arrest and DNA damage inducible gamma L homeolog): (NF stage 32, RNA in situ) PMID:21854844; (NF stage 26, RNA in situ) PMID:16112102; 3 more
- zc3h15.L: (NF stage 32, RNA in situ) PMID:15676025; (NF stage 22, RNA in situ) PMID:15676025
- ina.S: (NF stage 50, RNA in situ) PMID:26996101; (NF stage 66, RNA in situ) PMID:12724842; 3 more
- nrf1.S: (NF stage 29 and 30, RNA in situ) PMID:20503379
- ednrb2.S: (NF stage 28, RNA in situ) PMID:21538684; (NF stage 35 and 36 to 39, RNA in situ) PMID:21538684; 2 more
- six2.S: (NF stage 28 to 29/30, RNA in situ) PMID:11231090; (NF stage 35 and 36, RNA in situ) PMID:11231090; 1 more
- bcar3.L: (NF stage 23, RNA in situ) PMID:26631802; (NF stage 33 and 34, RNA in situ) PMID:26631802
- akt1.S: (NF stage 26 to 32, RNA in situ) PMID:28634230
- hs6st1.S: (NF stage 28, RNA in situ) PMID:19059363; (NF stage 33 and 34, RNA in situ) PMID:19059363; 1 more
- nrl.L (neural retina leucine zipper L homeolog): (NF stage 35 and 36, RNA in situ) PMID:30625369
- smad2.S: (NF stage 37 and 38, RNA in situ) PMID:15496439; (NF stage 25 to 28, RNA in situ) PMID:15496439; 3 more
- rbfox2.S: (NF stage 27, RNA in situ) PMID:24801179; (NF stage 33 and 34, RNA in situ) PMID:24801179; 1 more
- bsx.L: (NF stage 16 to 37/38, RNA in situ) PMID:20308548
- lmx1b.S: (NF stage 27, RNA in situ) PMID:12755330; (NF stage 39, RNA in situ) PMID:12755330; 3 more
- ptpru.L: (NF stage 35 and 36, RNA in situ) PMID:20431116
- osgep.L: (NF stage 40, RNA in situ) PMID:34619372; (NF stage 35 and 36, RNA in situ) PMID:34619372; 3 more
- tbx3.S: (NF stage 28, RNA in situ) PMID:10704879; (NF stage 31, RNA in situ) PMID:10704879
- shank2.L: (NF stage 40, RNA in situ) PMID:21445960; (NF stage 33 and 34, RNA in situ) PMID:21445960
- cacna1g.L: (NF stage 33 and 34 to 35/36, RNA in situ) PMID:19795515; (NF stage 29 and 30 to 31, RNA in situ) PMID:19795515; 2 more
- hap1.L: (NF stage 29 and 30, RNA in situ) PMID:15763213
- fgfr1.S: (NF stage 29 and 30, RNA in situ) PMID:11836786; (NF stage 18, RNA in situ) PMID:15128657; 1 more
- fmr1.L (fragile X messenger ribonucleoprotein 1 L homeolog): (NF stage 26, RNA in situ) PMID:16281176; (NF stage 25, RNA in situ) PMID:20197067; 3 more
- tbx5.S: (NF stage 28, RNA in situ) PMID:17869240; (NF stage 25 to 29/30, RNA in situ) PMID:21490068; 4 more
- dctn1.L: (NF stage 29 and 30, RNA in situ) PMID:22507908
- siah2.L (siah E3 ubiquitin protein ligase 2 L homeolog): (NF stage 37 and 38, RNA in situ) PMID:24282676
- csnk2a1.S: (NF stage 29 and 30, RNA in situ) PMID:15893974
- ints13.L: (NF stage 22, RNA in situ) PMID:36229431; (NF stage 28, RNA in situ) PMID:36229431
- sntb2.S: (NF stage 32, RNA in situ) PMID:21084603
- wbp2nl.L: (NF stage 35 and 36 to 37/38, RNA in situ) PMID:24155242; (NF stage 23 to 25, RNA in situ) PMID:24155242; 2 more
- nrg1.L: (NF stage 20 to 40, RNA in situ) PMID:10383827
- casp9.S: (NF stage 26 to 32, RNA in situ) PMID:28634230
- foxc1.L (forkhead box C1 L homeolog): (NF stage 11 to 35/36, RNA in situ) PMID:15656969
- slc19a1.L: (NF stage 22 to 23, RNA in situ) PMID:22096536; (NF stage 23, RNA in situ) PMID:22096536; 4 more
- efnb3.L: (NF stage 40, RNA in situ) PMID:12165469
- dsel.L: (NF stage 27, RNA in situ) PMID:29370293; (NF stage 29 and 30, RNA in situ) PMID:29370293; 1 more
- mt4.L: (NF stage 33 and 34, RNA in situ) PMID:10610032; (NF stage 37 and 38, RNA in situ) PMID:10610032
- nek2l.S: (NF stage 33 and 34, RNA in situ) PMID:21282601
- washc2c.L: (NF stage 35 and 36, RNA in situ) PMID:18094028
- src.S: (NF stage 28 to 31, RNA in situ) PMID:19123139; (NF stage 28, RNA in situ) PMID:19123139
- rdh10.S: (NF stage 32, RNA in situ) PMID:19141675; (NF stage 18, RNA in situ) PMID:19141675; 2 more
- crim1.L: (NF stage 22, RNA in situ) PMID:22427856; (NF stage 18, RNA in situ) PMID:22427856
- sall4.L: (NF stage 17, RNA in situ) PMID:15844096; (NF stage 15 to 28, RNA in situ) PMID:15844096; 1 more
- ppan.L (peter pan homolog L homeolog): (NF stage 35 and 36, RNA in situ) PMID:21558383; (NF stage 28, RNA in situ) PMID:21558383; 2 more
- hsp30c.L: (NF stage 28, RNA in situ) PMID:10570468; (NF stage 35 and 36, RNA in situ) PMID:10570468
- n4bp3.L: (NF stage 17, RNA in situ) PMID:28104388; (NF stage 35 and 36, RNA in situ) PMID:28104388; 5 more
- idh2.S: (NF stage 29 and 30, RNA in situ) PMID:17651506
- gpr4l.2.L: (NF stage 22 to 44, RNA in situ) PMID:16278889
- tsr2.L: (NF stage 29 and 30, RNA in situ) PMID:21896182
- opn1lw.L: (NF stage 41, RNA in situ) PMID:20060393
- pcdh18.L (protocadherin 18 L homeolog): (NF stage 33 and 34, RNA in situ) PMID:20692252
- gabbr2.S (gamma-aminobutyric acid (GABA) B receptor, 2 S homeolog): (NF stage 33 and 34 to 35/36, RNA in situ) PMID:21384470; (NF stage 40, RNA in situ) PMID:21384470
- smad7.L: (NF stage 11 to 28, RNA in situ) PMID:9449668; (NF stage 28, RNA in situ) PMID:21633009
- gpr84.S: (NF stage 33 and 34, RNA in situ) PMID:20925114; (NF stage 33 and 34, RNA in situ) PMID:19681139; 2 more
- nsd2.L: (NF stage 25 to 35/36, RNA in situ) PMID:31031646; (NF stage 35 and 36, RNA in situ) PMID:31031646; 2 more
- adamts1.L: (NF stage 31, RNA in situ) PMID:16690049
- pias3.L: (NF stage 28, RNA in situ) PMID:21780242
- flrt2.L: (NF stage 28, RNA in situ) PMID:14688794
- ncam1.L: (NF stage 19 to 20, RNA in situ) PMID:23382689; (NF stage 28, RNA in situ) PMID:25209246; 1 more
- arrb2.L: (NF stage 35 and 36, RNA in situ) PMID:19135436; (NF stage 24 to 33/34, RNA in situ) PMID:25403746
- cndp2.S: (NF stage 32, RNA in situ) PMID:12711541
- zic2.L: (NF stage 29 and 30, RNA in situ) PMID:9739105; (NF stage 26, RNA in situ) PMID:16871625; 5 more
- aldh1a1.L: (NF stage 33 and 34, RNA in situ) PMID:20969978
- mig30.L: (NF stage 39, RNA in situ) PMID:16894599; (NF stage 17, RNA in situ) PMID:16894599; 1 more
- fbxo3.S: (NF stage 29 and 30, RNA in situ) PMID:26327321
- mid2.L: (NF stage 32, RNA in situ) PMID:20534674
- foxd3.L: (NF stage 23, RNA in situ) PMID:17089409; (NF stage 18, RNA in situ) PMID:16928367; 1 more
- nemp1.S: (NF stage 20, RNA in situ) PMID:19167377; (NF stage 28, RNA in situ) PMID:19167377
- ventx2.2.L: (NF stage 23, RNA in situ) PMID:10485894; (NF stage 27, RNA in situ) PMID:22826267; 3 more
- smad1.S (SMAD family member 1 S homeolog): (NF stage 29 and 30, RNA in situ) PMID:9076683; (NF stage 26 to 32, RNA in situ) PMID:28634230
- arrb1.S: (NF stage 28, RNA in situ) PMID:23665017; (NF stage 25, RNA in situ) PMID:23665017; 1 more
- wdr54.L (WD repeat domain 54 L homeolog): (NF stage 28, RNA in situ) PMID:15977180
- spon1.S (spondin 1, extracellular matrix protein S homeolog): (NF stage 22 to 44, RNA in situ) PMID:21276789
- gtpbp4.L: (NF stage 23, RNA in situ) PMID:17118012; (NF stage 20, RNA in situ) PMID:17118012
- rps3a.S: (NF stage 29 and 30, RNA in situ) PMID:10906471
- scp2.L: (NF stage 35 and 36, RNA in situ) PMID:25127994
- cry1.L: (NF stage 35 and 36, RNA in situ) PMID:23874955; (NF stage 35 and 36, RNA in situ) PMID:25238599
- senp1.S (SUMO specific peptidase 1 S homeolog): (NF stage 31, RNA in situ) PMID:15298680; (NF stage 41, RNA in situ) PMID:15298680; 1 more
- tacc3.S: (NF stage 17 to 23, RNA in situ) PMID:12204251; (NF stage 24, RNA in situ) PMID:12204251
- zswim4.S: (NF stage 33 and 34, RNA in situ) PMID:27389986; (NF stage 29 and 30 to 33/34, RNA in situ) PMID:27389986; 1 more
- mitf.L (melanocyte inducing transcription factor L homeolog): (NF stage 29 and 30, RNA in situ) PMID:37768732
- greb1.L: (NF stage 28 to 52, RNA in situ) PMID:21282601; (NF stage 28, RNA in situ) PMID:21529371
- rb1.S: (NF stage 26 to 29/30, RNA in situ) PMID:17188261
- slc25a17.L: (NF stage 42, RNA in situ) PMID:24801179; (NF stage 33 and 34, RNA in situ) PMID:24801179
- n4bp3.S: (NF stage 32, RNA in situ) PMID:24044555
- smarca4.L: (NF stage 28 to 32, RNA in situ) PMID:14729263
- mecom.L: (NF stage 35 and 36, RNA in situ) PMID:16574097
- dnmbp.S: (NF stage 26, RNA in situ) PMID:30863317; (NF stage 26 to 37/38, RNA in situ) PMID:30863317
